# RNF2 K562 hg19

Organism: Homo sapiens
Source: Enrichr library ENCODE TF ChIP-seq 2015
Set type: target genes near binding peaks of a transcription factor in ChIP experiments
Resource: http://genome.ucsc.edu/ENCODE/downloads.html

Genes (2000):
AATF, ABAT, ABCA17P, ABCA3, ABCA7, ABCB6, ABCD1, ABCG2, ABCG4, ABHD5, ABL1, ABO, ABRAXAS1, ACADS, ACAT1, ACBD7, ACCS, ACE, ACOT9, ACOX1, ACTN1, ACTR5, ACVR2A, ACY1, ACY3,
ADA, ADAM15, ADAM19, ADAM9, ADARB1, ADAT2, ADCK1, ADCK5, ADCYAP1, ADD1, ADGRA2, ADI1, ADO, AFF1, AFG3L1P, AFG3L2, AGBL3, AGBL5, AGGF1, AGK, AGO2, AGPS, AGR2, AHCTF1, AHCYL2,
AHSA2P, AIFM3, AIMP2, AIP, AJUBA, AK2, AK4, AKAP1, AKR1A1, AKR1E2, ALAD, ALDH1A2, ALDH1B1, ALDH3A2, ALDH4A1, ALDOA, ALG1, ALG2, ALG8, ALYREF, AMIGO1, AMZ2P1, ANAPC11, ANAPC2, ANGPTL4,
ANKRD10, ANKRD12, ANKRD18DP, ANKRD39, ANKRD46, ANKRD55, ANKRD62P1-PARP4P3, ANKRD63, ANO8, ANP32B, ANTKMT, ANXA11, ANXA4, ANXA6, ANXA7, AOX2P, AP1S1, AP3S1, APBA1, APBB1, APLN, APOLD1, ARAP3, ARFGAP3, ARHGAP10,
ARHGAP22, ARHGAP26, ARHGAP31, ARHGAP5-AS1, ARHGEF10, ARHGEF17, ARID3B, ARMCX5, ARMCX5-GPRASP2, ARPC5L, ARPP19, ARRDC1, ARSK, ARVCF, ASAP1, ASAP3, ASCC3, ASCL3, ASF1A, ASH2L, ASIC1, ASIC4, ASPH, ASPSCR1, ATAD2,
ATAD2B, ATF2, ATG10, ATG12, ATL3, ATOH8, ATP11A, ATP1B1, ATP2A2, ATP5MC3, ATP6V0A2, ATP6V0E2, ATP7B, ATP8B1, ATPSCKMT, ATR, AUNIP, B2M, B3GALT4, B3GNT3, B3GNT5, B4GALNT3, B4GALT1, BABAM2, BAMBI,
BANF1, BARX1, BAZ2B, BBS5, BCAP29, BCAR3, BCAS4, BCAT2, BCL2, BCL2L11, BCO1, BCR, BEND6, BHMT2, BICD1, BIN1, BIRC3, BIRC6, BLTP3A, BMP8A, BOK, BOK-AS1, BRAF, BRCC3, BRME1,
BRPF3, BRWD1, BTG1, BTG2, BTG3, BUB1, C10orf53, C11ORF48, C11orf68, C11orf71, C11orf96, C12orf57, C14orf39, C15orf40, C17orf67, C18ORF21, C1orf159, C1orf21, C1orf216, C1orf35, C21orf91, C2orf72, C3orf80, C4orf36, C8orf58,
C9orf163, C9orf43, C9orf50, C9orf57, CA13, CA8, CACFD1, CAD, CADM4, CAHM, CAMK1D, CAMSAP3, CAPN5, CAPN7, CASP2, CATSPERD, CAV1, CAV2, CBR4, CBX3P2, CC2D1A, CCDC102A, CCDC116, CCDC180, CCDC28B,
CCDC40, CCDC66, CCDC88A, CCND1, CCNL1, CCNO, CCRL2, CCSER2, CCT6A, CD276, CD300LF, CD302, CD320, CD55, CD58, CD59, CDC14A, CDC20, CDC27, CDC37L1, CDC42EP3, CDC45, CDC7, CDCA7, CDCA7L,
CDH24, CDK10, CDK4, CDKN1A, CDKN1B, CDKN1C, CDKN2C, CDR2L, CDS1, CEBPA, CECR2, CENPBD1P, CENPH, CENPM, CENPP, CEP250, CEP68, CEP83, CERCAM, CERS6, CFAP184, CFAP210, CFAP298, CFAP57, CFAP74,
CFAP97D1, CFDP1, CFL2, CGN, CHAMP1, CHEK1, CHMP3, CHRNA5, CHST2, CHST4, CHST6, CHTF18, CIAO2A, CIB4, CILK1, CIMIP6, CISD2, CITED1, CKLF, CKLF-CMTM1, CKS1B, CLASP2, CLCC1, CLCN2, CLDN5,
CLIC4, CLOCK, CLSPN, CLSTN1, CLTB, CMC1, CMC2, CMC4, CMPK2, CMTM3, CMTM7, CMTR2, CNKSR3, CNNM4, CNOT1, CNOT4, CNOT9, CNPY3, CNPY4, CNR1, CNST, COL6A2, COLEC11, COLEC12, COMT,
COPS6, COQ2, COQ8A, CORO2A, COTL1, COX18, COX20, COX5A, COXFA4L2, CPEB2, CPLANE2, CPLX1, CPNE2, CPNE5, CPQ, CPSF1, CR1L, CREG1, CRELD1, CREM, CRIPT, CRKL, CRTAP, CRY1, CRY2,
CRYL1, CSNK1A1L, CSRP2, CSTB, CSTF2T, CSTF3, CTCFL, CTDSPL2, CTHRC1, CTSC, CTSF, CTTN, CTTNBP2, CUL4A, CXCR4, CYB561, CYB561A3, CYBRD1, CYFIP1, CYP27A1, CYP2R1, CYP2S1, CYP39A1, CYSTM1, DANCR,
DBNDD2, DBP, DCAF10, DCAF16, DCAF17, DCAF4, DDB2, DDHD2, DDIAS, DDX20, DDX21, DDX39A, DDX41, DDX46, DDX59, DEGS1, DENND1B, DENND2A, DENND4A, DEPDC7, DEPTOR, DGAT1, DGAT2, DGCR2, DGCR5,
DGCR6, DGCR6L, DGCR8, DGKZ, DHCR24, DHCR7, DHDDS, DHDH, DHRS13, DHRS7, DHX29, DHX40, DIP2A, DIPK1A, DKC1, DKK4, DLAT, DLG5, DLX1, DLX2, DMAC2L, DMGDH, DMXL2, DNAAF2, DNAH14,
DNAJA2, DNAJB9, DNAJC1, DNAJC2, DNAJC22, DNAJC25, DNAJC25-GNG10, DNAJC9, DNAJC9-AS1, DNLZ, DNMT3A, DOCK7, DOCK8, DOCK9, DOK4, DONSON, DPH6, DPP7, DRAP1, DRC8, DRG1, DSCC1, DSG2, DSTYK, DTNBP1,
DTWD1, DUSP12, DUSP19, DUSP23, DUSP28, DXO, DYNC2H1, DYNC2I2, DYNLL1, DYNLT2, DYNLT4, DYRK2, DYRK3, E2F2, E2F5, E2F6, E2F7, EBAG9, EBF1, EBNA1BP2, EBPL, ECH1, EDN1, EEF1A2, EEF1AKMT1,
EEF1AKMT3, EEF2K, EEPD1, EFCAB13, EFHD2, EGFL7, EGLN1, EGLN3, EGR3, EHD1, EHD4, EID1, EID2B, EIF1AD, EIF2B3, EIF4EBP2, EIF4G2, EIF5A2, EIF5B, ELF4, ELOA, EML6, EMP3, EMX2OS, ENDOD1,
ENO1, ENO1-AS1, ENOPH1, ENTPD3-AS1, ENTPD8, ENTREP1, EOGT, EOLA1, EPAS1, EPB41L4A, EPB41L4A-DT, EPB41L5, EPCIP-AS1, EPHX1, EPHX2, EPM2AIP1, EPOR, ERBB3, ERMARD, ERO1A, ERO1B, ERP29, ESCO1, ESS2, ESYT1,
ETFA, EXD1, EXD3, EXOSC5, EZR, F2RL1, FA2H, FAAP100, FABP5P3, FADS1, FAF1, FAM114A1, FAM120A2P, FAM133B, FAM151B, FAM161A, FAM169A, FAM217B, FAM227B, FAM3C, FAM43A, FAM47E, FAM78A, FANCA, FANCE,
FAT1, FBXO22, FBXO27, FBXO30, FBXO31, FBXO4, FBXO42, FBXO44, FBXO5, FBXW11, FBXW2, FBXW4P1, FCAR, FCHO2, FCHSD2, FGF9, FGFR2, FILIP1, FIP1L1, FKBP7, FLJ32224, FLJ33534, FLJ44511, FLNC, FLVCR1,
FLVCR1-DT, FLVCR2, FNDC3B, FNIP1, FOS, FOSL1, FOSL2, FOXH1, FOXL2, FOXL2NB, FOXN3, FOXO3, FOXO4, FOXRED2, FRAS1, FRG1, FRG1BP, FSCN1, FUCA1, FUS, FUT2BP, FYCO1, FZD1, FZD4, FZD8,
GAA, GAD1, GADD45B, GALNT12, GALNT6, GARS1, GAS2, GATA4, GATD3, GBGT1, GCC1, GCHFR, GCLC, GCSH, GDE1, GDPD1, GEMIN5, GEMIN7, GFOD1, GFUS, GGA2, GGCT, GGTA1P, GIN1, GK5,
GLB1, GLE1, GLI4, GLMN, GLT1D1, GLT8D1, GMDS, GMPR, GNAL, GNB5, GNG12, GNG5, GOLGA2, GOLGA4, GOLIM4, GORAB, GPAT3, GPAT4, GPD1L, GPR108, GPR137, GPR153, GPR176, GPR37L1, GPT2,
GRAMD1C, GRHL1, GRHL3, GRIK1, GRIN1, GRK4, GRPEL1, GSDME, GSR, GSTK1, GTF2E2, GTF2H5, GTPBP3, GTSF1L, H3-3A, H3C12, H3P6, HABP4, HACD1, HACD3, HADH, HAS3, HAUS5, HBEGF, HBP1,
HCAR3, HCFC2, HCG11, HEBP2, HECTD1, HEMK2, HERC3, HERC6, HES4, HES5, HES7, HESX1, HEY1, HID1, HIGD1A, HILPDA, HIPK3, HIRA, HIVEP3, HLTF, HM13, HNRNPD, HNRNPDL, HNRNPF, HNRNPLL,
HNRNPR, HNRNPU, HNRNPUL2, HNRNPUL2-BSCL2, HOXB2, HPF1, HPGD, HPS3, HS1BP3, HS3ST3A1, HS3ST3B1, HS6ST3, HSPA1L, HSPBAP1, HSPD1, HSPG2, HTATIP2, HTR1D, ICA1, ICAM1, ICOSLG, ID2, IDH3A, IDS, IDUA,
IER5L, IFNAR2, IFNLR1, IFT56, IFT81, IGF2BP1, IGSF3, IKZF3, IL10RA, IL15RA, IL4I1, IL5RA, IL6ST, ILK, IMPDH1, INKA2, INPP5E, INSIG1, INSR, IPO4, IPO9, IQGAP2, IRF8, ISG20, ISOC1,
ISYNA1, ITGA2, ITGA9, ITGAV, ITGB1BP1, ITGB4, ITGB5, ITM2B, ITPKA, ITPKC, ITPR1, ITPR2, ITPR3, ITPRIPL2, ITSN2, IVNS1ABP, JADE2, JAKMIP1, JKAMP, JMJD1C, JUNB, KANK2, KATNA1, KBTBD11, KCNG4,
KCNK5, KCNQ1OT1, KCTD13, KCTD5, KDM3A, KDM7A, KEAP1, KHDRBS1, KHK, KIAA0232, KIAA0319L, KIAA0513, KIAA1328, KIAA1958, KIF19, KIF21A, KIF23, KIF27, KIF2A, KIF2C, KIF3C, KIF4B, KIF9-AS1, KIR3DX1, KIRREL2,
KLC2, KLC3, KLF10, KLF13, KLF4, KLHDC10, KLHDC2, KLHL21, KLHL24, KLHL27, KLHL8, KREMEN2, KRT24, KRTDAP, KSR2, KTI12, L2HGDH, L3HYPDH, L3MBTL1, L3MBTL3, LACTB2, LAGE3, LAMA5, LAMC1, LANCL2,
LAP3, LAPTM4A, LAPTM4B, LARP1B, LARS1, LARS2, LBR, LCLAT1, LCORL, LDAF1, LDHA, LDLRAD1, LEF1, LEMD3, LEUTX, LGALS12, LGALS3, LHFPL2, LHX5, LIN9, LINC00242, LINC00327, LINC00410, LINC00466, LINC00467,
LINC00475, LINC00955, LINC01547, LINC01600, LINC02381, LINGO1, LITATS1, LMAN2, LMLN, LMOD3, LOC100128191, LOC100128292, LOC100128640, LOC100128822, LOC100130015, LOC100130275, LOC100130581, LOC100130691, LOC100130880, LOC100131193, LOC100134259, LOC100134713, LOC100288842, LOC100289178, LOC100302401,
LOC100498859, LOC100499177, LOC100499484, LOC100505622, LOC100505676, LOC100505738, LOC100506190, LOC100506428, LOC100506686, LOC100506746, LOC100506810, LOC100507240, LOC100507299, LOC100507466, LOC100507557, LOC100652739, LOC144486, LOC145783, LOC150197, LOC151534, LOC153684, LOC253962, LOC284023, LOC284576, LOC284648,
LOC284751, LOC284801, LOC285484, LOC286059, LOC338651, LOC338739, LOC340544, LOC344967, LOC400550, LOC400604, LOC400891, LOC401109, LOC440288, LOC643339, LOC643770, LOC643923, LOC644246, LOC644714, LOC645431, LOC646999, LOC648691, LOC728066, LOC728739, LOC728743, LOC729013,
LOC729506, LOC730101, LOC730227, LOC79015, LOC80054, LOC93622, LONP1, LONRF2, LPCAT1, LPIN1, LRATD2, LRIF1, LRP2, LRP4, LRRC2, LRRC32, LRRC56, LRRFIP2, LRRIQ4, LRRK1, LSM11, LUC7L2, LZTR1, MACF1, MACIR,
MADD, MAGED2, MALAT1, MAML1, MAML3, MAMLD1, MAN1A2, MANBA, MAP1LC3B, MAP1LC3B2, MAP3K4, MAP3K8, MAP4, MAPK1, MAPK8IP3, MAPRE3, MARCHF6, MARCHF8, MARCKS, MAT2B, MATK, MATN2, MBLAC2, MBOAT1, MBTPS1,
MCAM, MCIDAS, MCRIP1, MCRIP2, MCTP1, MCUB, MCUR1, MDGA1, MDK, MEAF6, MECOM, MED15, MEGF11, MELTF, MEMO1, MESP2, METAP1D, METRN, METTL1, METTL13, METTL5, METTL9, MFAP1, MGA, MGAT1,
MGC16703, MGST3, MICOS10, MICOS10-NBL1, MIIP, MINDY2, MIR1203, MIR1207, MIR1469, MIR153-2, MIR1915HG, MIR3154, MIR3618, MIR3650, MIR3687, MIR3714, MIR378D2, MIR3936HG, MIR4322, MIR4449, MIR4456, MIR4457, MIR4470, MIR449C, MIR4508,
MIR4519, MIR4666A, MIR4710, MIR4754, MIR574, MIR648, MIR760, MIR9-3, MIR934, MIS18A, MITF, MKLN1, MKRN1, MKRN2, MKRN3, MLF1, MLLT1, MLXIP, MMP15, MNS1, MOCOS, MORC3, MPDU1, MPI, MPP2,
MPP3, MPZL1, MPZL2, MRAP2, MRFAP1, MRNIP, MRPL36, MRPL39, MRPS2, MRPS33, MRPS35, MRTFB, MSANTD4, MSGN1, MSH2, MSI1, MT1X, MT2A, MTCP1, MTERF3, MTFR1, MTMR10, MTRES1, MTREX, MUC20,
MYBL2, MYC, MYCL, MYD88, MYLIP, MYO5A, MYO5C, MYOF, MYOM2, MYPN, N4BP2, NAA50, NACC2, NADK2, NAGK, NANP, NAPRT, NCAPG, NCBP1, NCDN, NCOA7, NDUFB2, NDUFS5, NDUFV2, NDUFV3,
NEAT1, NECAB3, NEDD4, NELFA, NEMP2, NEO1, NETO2, NEU1, NEURL1B, NEURL3, NFATC1, NFATC3, NFE2, NFE2L2, NFE2L3, NFXL1, NGLY1, NIN, NINJ1, NIPAL1, NIPAL4, NIPBL, NKIRAS1, NKTR, NMI,
NMU, NNT, NOA1, NOCT, NOL7, NOL8, NOM1, NOTUM, NOXA1, NPAS1, NPAS3, NPL, NPTX1, NR2F6, NR4A2, NRROS, NSL1, NSMCE3, NT5C, NT5C1A, NT5C2, NT5C3A, NT5DC1, NT5DC3, NT5M,
NTHL1, NTN4, NUDT17, NUDT8, NUP155, NUP205, NUP35, NUP85, NUP98, NXPH3, NXPH4, OARD1, OAS3, OCLN, ODAPH, OGFOD2, OGG1, OGT, OPHN1, OPTN, OSMR, OSTC, OSTM1, OTOP2, OTUD3,
OTUD5, OTX2, OXCT1, OXSM, OXSR1, P2RY1, P4HA1, PA2G4, PABPC3, PACC1, PACRGL, PACSIN3, PADI4, PAFAH1B2, PAFAH1B3, PAIP1, PAIP2, PALD1, PALM3, PALS1, PAM, PANX1, PARD6G, PARN, PARP1,
PARP16, PARPBP, PAXBP1, PAXX, PCBD2, PCBP1-AS1, PCID2, PCLAF, PCNA-AS1, PDCL, PDE4DIP, PDE7A, PDE8A, PDF, PDGFA, PDIA4, PDP1, PDXK, PEBP1, PEDS1, PEDS1-UBE2V1, PERM1, PEX3, PEX6, PGA3,
PGAM5, PGAP2, PGBD2, PGD, PGM2, PGP, PGRMC2, PHACTR2, PHETA1, PHF20, PHLDA1, PHLDA2, PHOSPHO2, PHOSPHO2-KLHL23, PI4K2B, PI4KB, PIAS1, PIF1, PIGF, PIGT, PIGY, PIK3CD, PIK3R2, PIK3R3, PIM1,
PITPNC1, PKD2, PKM, PKN1, PKP2, PLA2G5, PLAGL1, PLCG2, PLD1, PLD6, PLEKHG7, PLEKHH1, PLEKHH2, PLEKHJ1, PLEKHN1, PLIN2, PLK3, PLK5, PLLP, PLOD1, PLPP1, PLSCR4, PLXDC2, PLXNA2, PLXNA3,
PM20D2, PMS2, PNISR, PODXL2, POFUT4, POGK, POLD1, POLE2, POLE3, POLE4, POLR1G, POLR2I, POLR2K, POLR3G, POLR3K, POMGNT2, POPDC1, POPDC3, POU2F1, POU6F2, PPA1, PPARGC1B, PPFIBP1, PPIA, PPIF,
PPIL2, PPM1F, PPM1G, PPM1L, PPM1N, PPP1R13L, PPP1R14C, PPP1R37, PPP2R2C, PPP2R3C, PPP2R5A, PPP3CB, PPP3CC, PPP5C, PPP6C, PRAME, PRDX6, PRELID2, PRELID3A, PRKAA1, PRKAR1A, PRKCE, PRKCG, PRKX, PRMT2,
PRMT7, PROCR, PRORP, PRPF38B, PRPSAP1, PRRC2C, PRRT3, PRRT4, PRSS35, PRTG, PRXL2C, PSD4, PSMA5, PSMD7, PSMG1, PSPH, PTER, PTGER2, PTGES3, PTH2R, PTPDC1, PTPN18, PTPN21, PTPRM, PTPRS,
PUM1, PUSL1, PXT1, PXYLP1, PYCR1, PYCR2, QKI, QSOX1, QTMAN, R3HCC1, RAB11FIP3, RAB15, RAB29, RAB31, RAB33B, RAB4A, RAB5A, RAB6D, RAD50, RAD51AP2, RAD51C, RAD9B, RAET1L, RALA, RALB,
RALBP1, RANBP1, RANBP3, RANBP9, RAP1GAP, RAP2A, RARS1, RASA2, RASSF2, RBBP4, RBKS, RBL1, RBM12B, RBM14, RBM14-RBM4, RBM25, RBM41, RBM43, RBM45, RBM7, RBPJ, RCCD1, RCOR1, RELL1, REST,
RFC1, RGS10, RGS16, RGS22, RGS9, RHBDD1, RHCG, RHEBL1, RHPN1-AS1, RICTOR, RILPL1, RIOK3, RIOX1, RMC1, RMRP, RNASEH2A, RNASET2, RNF103, RNF126, RNF138P1, RNF144B, RNF145, RNF168, RNF187, RNF19A,
RNF2, RNF208, RNF217-AS1, RNF24, RNF32, RNF32-DT, RNF34, RNF43, RNF8, RNFT1, RNU11, ROCK1P1, ROCK2, RP1L1, RP9P, RPA2, RPAP2, RPIA, RPL11, RPL15, RPL22, RPL27A, RPL37, RPP25, RPRML,
RPS20, RPS5, RPS6KA5, RPS8, RPSA, RPUSD1, RPUSD3, RRAGA, RREB1, RRM2, RRP8, RRS1, RSBN1, RTKN2, RTL8B, RTN4R, RTN4RL1, RUSC2, RXRA, S100PBP, S1PR1, S1PR2, SAA4, SACM1L, SACS,
SAE1, SAMD5, SANBR, SARS1, SAT1, SBF2, SCAF11, SCAF4, SCAI, SCARB2, SCARNA2, SCMH1, SCML2, SCN1B, SCRN2, SDC2, SDC4, SDCBP, SDF2L1, SEC11A, SEC61A2, SEC61B, SELENOT, SEMA6C, SEMG2,
SEPHS1, SEPHS2, SEPTIN8, SEPTIN9, SERAC1, SERF2-C15ORF63, SERINC5, SERPINB9, SERPINH1, SERTAD2, SETD1A, SETD5, SETD6, SETD7, SF3A2, SFT2D2, SFT2D3, SGK3, SGMS1, SGPL1, SGSM1, SH3BGR, SH3GLB1, SHC1, SHISAL2B,
SHROOM3, SIAH2, SIDT1, SIGLEC6, SIRPA, SIRT1, SIRT5, SIX5, SKIC3, SKP2, SLAIN2, SLC10A3, SLC10A4, SLC12A2, SLC12A9, SLC16A1, SLC17A7, SLC17A8, SLC19A2, SLC20A1, SLC22A23, SLC22A4, SLC22A5, SLC25A1, SLC25A10,
SLC25A13, SLC25A23, SLC25A24, SLC25A25, SLC25A27, SLC25A30, SLC25A38, SLC25A45, SLC25A51, SLC27A2, SLC27A4, SLC27A6, SLC29A3, SLC2A1, SLC2A8, SLC30A3, SLC31A2, SLC33A1, SLC33A2, SLC35B4, SLC35D1, SLC35G1, SLC39A6, SLC39A8, SLC3A2,
SLC46A3, SLC6A5, SLC6A6, SLC7A5, SLC7A5P2, SLC7A6OS, SLC9A1, SLC9A2, SLC9A3-OT1, SLCO4A1, SLEAR, SLFN11, SLMAP, SLX9, SMAD1, SMAD2, SMAD5, SMARCA1, SMARCC1, SMARCD3, SMCHD1, SMIM10L2A, SMIM11, SMIM12, SMIM14,
SMIM20, SMPD2, SMPDL3A, SNAI1, SNAI3, SNHG1, SNHG12, SNHG7, SNORA50C, SNORD104, SNORD123, SNORD42A, SNORD4B, SNORD55, SNRK, SNRNP25, SNRNP48, SNRPC, SNRPD1, SNX16, SNX24, SNX30, SOAT1, SOD2, SOWAHB,
SOWAHD, SP5, SPATS2, SPATS2L, SPCS1, SPDYC, SPHK1, SPNS1, SPOP, SPP1, SPR, SPRY2, SPSB1, SRGAP1, SRGAP3, SRPK2, SRSF1, SRSF10, SRSF9, SRXN1, SS18, SSNA1, ST7, STAM, STARD9,
STAT3, STING1, STK10, STK17B, STOM, STOX1, STRN3, STX11, STX4, SUPT3H, SUSD6, SV2B, SWI5, SYCE2, SYCP1, SYCP2L, SYNC, SYNE2, SYPL2, SYTL2, SYTL3, TAB3, TADA1, TAF4B, TAF6L,
TAF7, TANC1, TAOK2, TASOR, TASOR2, TATDN2, TATDN3, TBC1D13, TBC1D15, TBC1D19, TBC1D4, TBC1D5, TBCB, TBCD, TBK1, TBX15, TBX19, TBXAS1, TCAF1, TCAIM, TCHP, TCP10L, TDRD7, TEDC2, TESC,
TEX30, TEX9, TFB2M, THAP5, THAP7, THAP7-AS1, THAP9, THNSL1, THOC1, THOC2, TIGAR, TIGD3, TIMELESS, TINF2, TLCD4-RWDD3, TLE4, TLL2, TLR5, TM2D3, TM6SF1, TM9SF1, TMBIM6, TMCC2, TMCO6, TMED1,
TMED4, TMEFF1, TMEFF2, TMEM116, TMEM117, TMEM121B, TMEM128, TMEM131L, TMEM138, TMEM141, TMEM160, TMEM165, TMEM167B, TMEM168, TMEM170B, TMEM185B, TMEM191A, TMEM209, TMEM219, TMEM268, TMEM273, TMEM38A, TMEM38B, TMEM45A, TMEM50B,
TMEM51, TMEM51-AS1, TMEM52, TMEM62, TMEM64, TMEM74B, TMEM87B, TMOD1, TMPPE, TMSB10, TMSB4X, TMX4, TNFRSF10A, TNFRSF10A-DT, TNFRSF11A, TNFRSF1A, TNFRSF8, TNFSF9, TOB2, TOM1L1, TOMM20, TOP3B, TOR4A, TP53INP1, TPD52,
TPGS2, TPK1, TPTEP1, TRA2B, TRAF4, TRAPPC10, TRAPPC3L, TRIM11, TRIM2, TRIM25, TRIM32, TRIM33, TRIM37, TRIM44, TRIM45, TRIM52, TRIM59, TRIM7, TRIM8, TRIP11, TRMT11, TRMT2A, TRPC3, TRPC4AP, TRPM6,
TRPM7, TSC1, TSC2, TSEN54, TSLIG1, TSLIG3A, TSLIG3C, TSPAN4, TSPAN5, TSPAN9, TSTD2, TTC21B, TTC23L, TTC33, TTLL11, TTLL6, TTLL7, TUBB2A, TUBBP5, TUBGCP3, TUBGCP4, TXLNA, TXNDC11, TXNL4A, TXNRD2,
TYRO3, U2AF1, UAP1L1, UBASH3B, UBE2D2, UBE2D3, UBE2D4, UBE2E1, UBE2G2, UBE2H, UBE2L6, UBE2Q1, UBE2Q2, UBE2S, UBE4A, UBL7, UBLCP1, UBN2, UBP1, UBQLN2, UBR4, UBXN1, UBXN10, UCK2, UCP2,
UFD1, ULBP2, ULK4, UMODL1, UNC5B, UQCC2, UQCC3, UQCR11, UQCRC2, UQCRQ, URGCP, USP14, USP18, USP2, USP37, UTP11, UTP18, VAMP4, VASH1, VAV1, VDAC2, VDR, VEGFA, VGLL4, VPS11,
VPS13C, VPS26A, VPS29, VRK2, VSNL1, VWA3B, VWA8, WASF1, WASHC4, WDR31, WDR36, WDR41, WDR6, WEE1, WFDC12, WHAMM, WNT10B, WNT11, WNT3, WNT8B, WNT9B, WTAP, WWC2, WWC2-AS2, XG,
XGY2, XK, XKR9, XRCC2, XXYLT1, XYLB, XYLT1, YBEY, YBX1, YTHDF1, YTHDF3, ZBED5, ZBTB1, ZBTB14, ZBTB18, ZBTB45, ZBTB7A, ZBTB8B, ZC3H12A, ZC3H6, ZC3H8, ZCCHC3, ZCCHC7, ZCWPW1, ZDHHC11,
ZDHHC2, ZDHHC20, ZDHHC21, ZDHHC8, ZEB2, ZEB2-AS1, ZFHX3, ZFHX4, ZFP36L2, ZFP62, ZFP64, ZFPM2, ZFTRAF1, ZFYVE9, ZMYND11, ZNF204P, ZNF212, ZNF22-AS1, ZNF239, ZNF252P, ZNF252P-AS1, ZNF263, ZNF275, ZNF280A, ZNF280B,
ZNF280D, ZNF292, ZNF30, ZNF33A, ZNF367, ZNF395, ZNF397, ZNF398, ZNF425, ZNF436, ZNF438, ZNF467, ZNF473, ZNF485, ZNF487, ZNF496, ZNF521, ZNF524, ZNF526, ZNF536, ZNF546, ZNF551, ZNF589, ZNF598, ZNF628,
ZNF639, ZNF644, ZNF653, ZNF670, ZNF670-ZNF695, ZNF681, ZNF692, ZNF696, ZNF709, ZNF74, ZNF740, ZNF768, ZNF775, ZNF778, ZNF780A, ZNF786, ZNF799, ZNF800, ZNF827, ZNF83, ZNF837, ZSCAN12, ZSCAN2, ZYG11A, ZYX
